Organism: Homo sapiens
Source: Harmonizome dataset HMDB Metabolites of Enzymes
Set type: metabolite
Association: protein-metabolite associations by manual literature curation
Measurement: association by literature curation

Genes (34):
- DGAT1 (diacylglycerol O-acyltransferase 1)
- LIPE (lipase E, hormone sensitive type)
- CETP (cholesteryl ester transfer protein)
- APOC3 (apolipoprotein C3)
- SLC27A1 (solute carrier family 27 member 1)
- CPT1B (carnitine palmitoyltransferase 1B)
- PNPLA3 (patatin like domain 3, 1-acylglycerol-3-phosphate O-acyltransferase)
- PNLIPRP2 (pancreatic lipase related protein 2 (gene/pseudogene))
- CPT2 (carnitine palmitoyltransferase 2)
- APOA1 (apolipoprotein A1)
- CES1 (carboxylesterase 1)
- MOGAT3 (monoacylglycerol O-acyltransferase 3)
- APOB (apolipoprotein B)
- MOGAT2 (monoacylglycerol O-acyltransferase 2)
- CPT1A (carnitine palmitoyltransferase 1A)
- DGAT2 (diacylglycerol O-acyltransferase 2)
- LIPF (lipase F, gastric type)
- CD36 (CD36 molecule (CD36 blood group))
- LPL (lipoprotein lipase)
- MTTP (microsomal triglyceride transfer protein)
- PNLIP (pancreatic lipase)
- CEL (carboxyl ester lipase)
- LIPC (lipase C, hepatic type)
- P4HB (prolyl 4-hydroxylase subunit beta)
- APOA5 (apolipoprotein A5)
- PNLIPRP1 (pancreatic lipase related protein 1)
- LIPA (lipase A, lysosomal acid type)
- APOA4 (apolipoprotein A4)
- MGLL (monoglyceride lipase)
- LIPG (lipase G, endothelial type)
- MOGAT1 (monoacylglycerol O-acyltransferase 1)
- PLB1 (phospholipase B1)
- PNPLA4 (patatin like domain 4, phospholipase and triacylglycerol lipase)
- APOE (apolipoprotein E)

Set: TG(18:3(9Z,12Z,15Z)/14:1(9Z)/18:3(9Z,12Z,15Z))
Link: http://www.hmdb.ca/metabolites/HMDB55197
